# Tay Sachs disease

Organism: Homo sapiens
Source: Enrichr library Rare Diseases AutoRIF Gene Lists
Set type: genes associated with a disease
Resource: https://amp.pharm.mssm.edu/geneshot/

Genes (129):
- ABO (ABO, alpha 1-3-N-acetylgalactosaminyltransferase and alpha 1-3-galactosyltransferase)
- ADM (adrenomedullin)
- ADO (2-aminoethanethiol dioxygenase)
- AGA (aspartylglucosaminidase)
- ALB (albumin)
- APC (APC regulator of Wnt signaling pathway)
- APOE (apolipoprotein E)
- APP (amyloid beta precursor protein)
- APRT (adenine phosphoribosyltransferase)
- APTX (aprataxin)
- ARSA (arylsulfatase A)
- ASCL1 (achaete-scute family bHLH transcription factor 1)
- ASPA (aspartoacylase)
- BAD (BCL2 associated agonist of cell death)
- BIN1 (bridging integrator 1)
- BLID (BH3-like motif containing, cell death inducer)
- BORA (BORA aurora kinase A activator)
- BRCA1 (BRCA1 DNA repair associated)
- BRCA2 (BRCA2 DNA repair associated)
- C3 (complement C3)
- C6 (complement C6)
- CA1 (carbonic anhydrase 1)
- CA2 (carbonic anhydrase 2)
- CA3 (carbonic anhydrase 3)
- CAPS (calcyphosine)
- CAST (calpastatin)
- CCL2 (C-C motif chemokine ligand 2)
- CCL4 (C-C motif chemokine ligand 4)
- CCR1 (C-C motif chemokine receptor 1)
- CD33 (CD33 molecule)
- CD34 (CD34 molecule)
- CD4 (CD4 molecule)
- CD46 (CD46 molecule)
- CD68 (CD68 molecule)
- CFTR (CF transmembrane conductance regulator)
- CLU (clusterin)
- COIL (coilin)
- CPE (carboxypeptidase E)
- CPM (carboxypeptidase M)
- CR1 (complement C3b/C4b receptor 1 (Knops blood group))
- CRPPA (CDP-L-ribitol pyrophosphorylase A)
- CTNS (cystinosin, lysosomal cystine transporter)
- CUX1 (cut like homeobox 1)
- CXCL5 (C-X-C motif chemokine ligand 5)
- CXCR4 (C-X-C motif chemokine receptor 4)
- CYP2D6 (cytochrome P450 family 2 subfamily D member 6 (gene/pseudogene))
- DAO (D-amino acid oxidase)
- ELP1 (elongator acetyltransferase complex subunit 1)
- EPHA1 (EPH receptor A1)
- EPM2A (EPM2A glucan phosphatase, laforin)
- ERG (ETS transcription factor ERG)
- FAS (Fas cell surface death receptor)
- G6PD (glucose-6-phosphate dehydrogenase)
- GAA (alpha glucosidase)
- GAL (galanin and GMAP prepropeptide)
- GALT (galactose-1-phosphate uridylyltransferase)
- GAN (gigaxonin)
- GBA1 (glucosylceramidase beta 1)
- GBE1 (1,4-alpha-glucan branching enzyme 1)
- GLS (glutaminase)
- GM2A (ganglioside GM2 activator)
- HBM (hemoglobin subunit mu)
- HEXA (hexosaminidase subunit alpha)
- HEXB (hexosaminidase subunit beta)
- HNF1A (HNF1 homeobox A)
- HNF1B (HNF1 homeobox B)
- HPR (haptoglobin-related protein)
- IDUA (alpha-L-iduronidase)
- IGF2R (insulin like growth factor 2 receptor)
- INS (insulin)
- KLF4 (KLF transcription factor 4)
- LRRK2 (leucine rich repeat kinase 2)
- LUM (lumican)
- M6PR (mannose-6-phosphate receptor, cation dependent)
- MAG (myelin associated glycoprotein)
- MAL (mal, T cell differentiation protein (MAL blood group))
- MCOLN1 (mucolipin TRP cation channel 1)
- MIP (major intrinsic protein of lens fiber)
- MPI (mannose phosphate isomerase)
- MS4A4E (membrane spanning 4-domains A4E)
- MS4A6A (membrane spanning 4-domains A6A)
- MSC (musculin)
- MSN (moesin)
- MYC (MYC proto-oncogene, bHLH transcription factor)
- MYT1L (myelin transcription factor 1 like)
- NAGA (alpha-N-acetylgalactosaminidase)
- NANOG (Nanog homeobox)
- NBN (nibrin)
- NEU3 (neuraminidase 3)
- NEU4 (neuraminidase 4)
- NMS (neuromedin S)
- NOD2 (nucleotide binding oligomerization domain containing 2)
- NPC1 (NPC intracellular cholesterol transporter 1)
- NPC2 (NPC intracellular cholesterol transporter 2)
- NPS (neuropeptide S)
- NTS (neurotensin)
- NUCLEOLIN (nucleolin multifunctional protein)
- OGT (O-linked N-acetylglucosamine (GlcNAc) transferase)
- PAH (phenylalanine hydroxylase)
- PDC (phosducin)
- PGD (phosphogluconate dehydrogenase)
- PHB1 (prohibitin 1)
- PICALM (phosphatidylinositol binding clathrin assembly protein)
- PIP (prolactin induced protein)
- PNP (purine nucleoside phosphorylase)
- POMC (proopiomelanocortin)
- PRKN (parkin RBR E3 ubiquitin protein ligase)
- PSAP (prosaposin)
- RHD (Rh blood group D antigen)
- RHO (rhodopsin)
- SCD (stearoyl-CoA desaturase)
- SHD (Src homology 2 domain containing transforming protein D)
- SKI (SKI proto-oncogene)
- SMARCAL1 (SNF2 related chromatin remodeling annealing helicase 1)
- SMPD1 (sphingomyelin phosphodiesterase 1)
- SMPDL3B (sphingomyelin phosphodiesterase acid like 3B)
- SOX2 (SRY-box transcription factor 2)
- SP1 (Sp1 transcription factor)
- SPARC (secreted protein acidic and cysteine rich)
- SRSF1 (serine and arginine rich splicing factor 1)
- TAT (tyrosine aminotransferase)
- TFAP2A (transcription factor AP-2 alpha)
- TFAP2C (transcription factor AP-2 gamma)
- TFEB (transcription factor EB)
- TG (thyroglobulin)
- TNF (tumor necrosis factor)
- TYR (tyrosinase)
- UBR5 (ubiquitin protein ligase E3 component n-recognin 5)
- UPF1 (UPF1 RNA helicase and ATPase)
